retrograde trans-synaptic signaling by endocannabinoid
Rattus norvegicus, Gene Ontology annotations

Cell-cell signaling from postsynapse to presynapse, across the synaptic cleft, mediated by an endocannabinoid ligand.

Identifier: GO:0098921
Parent terms: is a retrograde trans-synaptic signaling by lipid; is a trans-synaptic signaling by endocannabinoid
Aspect: biological process
Evidence codes: IBA biological aspect of ancestor; IEA electronic annotation; ISO sequence orthology; ISS sequence or structural similarity

Genes annotated directly (3):
- Fabp5 (fatty acid binding protein 5): involved in, ISO
- Cnr1 (cannabinoid receptor 1): involved in, ISO
- Dagla (diacylglycerol lipase, alpha): involved in, ISS; IBA; IEA; ISO
